# negative regulation of protein K63-linked ubiquitination

Organism: Canis lupus familiaris
Source: Gene Ontology annotations
Aspect: biological process
Evidence codes: IEA electronic annotation

Any process that stops, prevents or reduces the frequency, rate or extent of protein K63-linked ubiquitination.

Genes annotated directly (2):
- GPS2 (G protein pathway suppressor 2): involved in, IEA
- PLAA (phospholipase A2 activating protein): involved in, IEA

Identifier: GO:1900045
Synonyms: down regulation of protein K63-linked polyubiquitination; down-regulation of protein K63-linked polyubiquitination; downregulation of protein K63-linked polyubiquitination; inhibition of protein K63-linked polyubiquitination; negative regulation of protein K63-linked polyubiquitination
Parent terms: is a regulation of protein K63-linked ubiquitination; is a negative regulation of protein polyubiquitination
Regulates: negatively regulates protein K63-linked ubiquitination
